Organism: Homo sapiens
Source: Probes & Drugs

Targets (8):
- AMY1A (amylase alpha 1A): biochemical pActivity 4.76
- CACNA1C (calcium voltage-gated channel subunit alpha1 C): cellular pActivity 4.9
- CACNA1D (calcium voltage-gated channel subunit alpha1 D): cellular pActivity 4.9
- CACNA1S (calcium voltage-gated channel subunit alpha1 S): cellular pActivity 4.9
- GAA (alpha glucosidase): biochemical pActivity 5.35
- MGAM (maltase-glucoamylase): biochemical pActivity 5.35
- MGAM2 (maltase-glucoamylase 2 (putative)): biochemical pActivity 5.35
- SI (sucrase-isomaltase): biochemical pActivity 5.35

Compound: α-Glucosidase-IN-23
